# L-proline catabolic process

Organism: Caenorhabditis elegans
Source: Gene Ontology annotations
Aspect: biological process
Evidence codes: IBA biological aspect of ancestor; IEA electronic annotation

The chemical reactions and pathways resulting in the breakdown of L-proline.

Genes annotated directly (2):
- alh-6 (Aldehyde dehydrogenase domain-containing protein;L-glutamate gamma-semialdehyde dehydrogenase): involved in, IEA; IBA
- prdh-1 (Proline dehydrogenase 1, mitochondrial): involved in, IEA; IBA

Identifier: GO:0006562
Synonyms: proline breakdown; proline catabolism; proline degradation
Parent terms: is a L-proline metabolic process; is a amino acid catabolic process; is a proteinogenic amino acid catabolic process
